Organism: Homo sapiens
Source: SynGO expert annotations, shown on human orthologs

Genes annotated directly (4):
- ADRB1 (adrenoceptor beta 1): (Intact tissue, Genetic transformation, Antagonist / agonist, Field recordings) PMID 10595521
- GABBR1 (gamma-aminobutyric acid type B receptor subunit 1): (Intact tissue, Genetic transformation, Antagonist / agonist, Electrophysiology) PMID 11498050
- KCTD12 (potassium channel tetramerization domain containing 12): (Cultured neurons, Non-neuronal tissue, Intact tissue, RNAi / shRNA, Over-expression, Electrophysiology, IP + WB/MSMS) PMID 20400944
- KCTD16 (potassium channel tetramerization domain containing 16): (Cultured neurons, Non-neuronal tissue, Intact tissue, Over-expression, Electrophysiology, IP + WB/MSMS) PMID 20400944

Synaptic term: G protein-coupled neurotransmitter receptor activity involved in regulation of postsynaptic membrane potential
Identifier: GO:0099579
Parent terms: under intracellular cAMP-activated cation channel activity involved in regulation of postsynaptic membrane potential
